# 10-formyltetrahydrofolate metabolic process

Organism: Rattus norvegicus
Source: Gene Ontology annotations
Aspect: biological process
Evidence codes: IDA direct assay

The chemical reactions and pathways involving 10-formyltetrahydrofolate, the formylated derivative of tetrahydrofolate.

Genes annotated directly (1):
- Mthfd2l (methylenetetrahydrofolate dehydrogenase (NADP+ dependent) 2-like): involved in, IDA PMID:21163947

Further genes annotated to more specific terms (3):
- Aldh1l2 (aldehyde dehydrogenase 1 family, member L2)
- Aasdhppt (aminoadipate-semialdehyde dehydrogenase-phosphopantetheinyl transferase)
- Aldh1l1 (aldehyde dehydrogenase 1 family, member L1)

Identifier: GO:0009256
Synonyms: 10-formyl-THF metabolic process; 10-formyl-THF metabolism; 10-formyltetrahydrofolate metabolism
Parent terms: is a dicarboxylic acid metabolic process; is a tetrahydrofolate metabolic process
Child terms with annotated genes: 10-formyltetrahydrofolate catabolic process (3)
